# P35226 (part 2 of 11)

Organism: Homo sapiens
Source: GTRD 20.06
Method: at least one ChIP-seq meta-cluster of the factor in the promoter, -1000 to +100 bp from the transcription start site

Bound genes, continued:
ENSG00000218018, GOLGA6L9, ENSG00000283467, TVP23B, ENSG00000260762, PDPR2P, ENSG00000226340, AGMAT, PSG6, ATP5MF-PTCD1, ENSG00000213484, PHYHIP, ENSG00000258535, GMPSP1, ENSG00000255977, CXCL14, SON, NUCLEOLIN, MROH2A, ENSG00000228248, GAN, GPSM3, ENSG00000271275, PRAMEF31P, SNORD94,
MOK, TUBA3GP, RRN3P1, ENSG00000227836, ENSG00000267166, WDR11, LOC101927557, KEAP1, ATP4A, RHOXF1-AS1, ENSG00000279048, LOC100129456, ANKRD60, ENSG00000238029, ENSG00000248340, AC012358.3, EPPIN-WFDC6, ENSG00000232059, ENSG00000226098, RAB5C, ENSG00000241362, PEX3, GRIP2, AC078905.1, MXD4,
CAMTA1, AC068790.9, ZNF106, RN7SKP29, CYTH3, RNU4-2, ENSG00000245526, ENSG00000201715, RNF213-AS1, AL162258.2, NEURL1, PAX2, CAPN5, OTUD5, AC006159.1, AP007216.2, IL32, SLC26A1, XIAPP1, ENSG00000243347, TAPBP, RPS2P15, LRRC40, KCNK1, SYT9-AS1,
LOC105372040, LDHA, NCKAP1L, SLC25A21, LINC02148, CFAP77, YJU2B, ENSG00000273618, FAM41C, SLC66A1LP, ANKH, AL592464.1, CARS2, E2F4, RN7SL470P, FKBP10, CDC20, MYOM3, ENSG00000259692, POLM, CLTB, VAC14, NUCB1, VN1R46P, RNU1-154P,
TMEM64, ENSG00000188185, RN7SKP31, RAB11FIP1, RPS10, PDXK, PDK1, DENND11, ENSG00000277757, ENSG00000253853, ENSG00000213170, TIMP3, ALG3, RPL13P10, LGALS9, CASP1, ENSG00000259459, TIAM1, ZNF487, GALNT3, INKA2, RPL21P56, CENPQ, ENSG00000228616, AC005703.1,
EIF4ENIF1, HOXB8, LCE3A, AL161785.3, CEP19, ENSG00000228132, BTN2A1, AC130343.2, ENSG00000267162, LOC124900283, VPS13D, HLA-DPB1, HLA-DQB1, ENSG00000230647, ENSG00000268510, PNKP, SPATA9, LOC100130548, MORN5, CASC3, MSH5-SAPCD1, AIPL1, MAMDC4, IGKV2-4, WDR5B-DT,
A2M-AS1, CRAT37, MAPRE2, AL121989.1, CETN1, TOR2A, LOC124900398, LINC02532, PITPNA-AS1, TMEM171, BNIP3L, KIAA0319L, GSN, PCDH10, ENSG00000273297, B3GNT3, ENSG00000278945, SNX18P27, ENSG00000265934, RNF40, AC122710.2, CACUL1, LRP5L, FAM110A, PES1,
AC004839.2, GPRC5C, RTL6, ENSG00000270822, ASMER1, IFT38, NPAS3, ENSG00000252352, TMEM115, TTC28-AS1, CFAP58-DT, VWA8, ARHGDIA, ENSG00000276426, TMEM114, NUP107, HECW2, FAM149DP, ENSG00000225293, RGS7, ENSG00000272205, TPRN, ENSG00000218073, HIGD2A, RAMP2,
MIR2278, LOC124900916, DOCK10, GRN, KRTAP19-3, C15orf40, TRAPPC4, ST20-MTHFS, TANGO6, IGHVII-30-1, ANKFN1, ARHGAP42-AS1, EZR-AS1, SNORA47, TSPAN18, ENSG00000229668, AL391422.3, IGHV2-5, APBB1, AL138762.1, DNAI1, RNA5SP230, RN7SL303P, SCGB1D2, ENSG00000213430,
LOC100128939, LOC105374910, ENSG00000267767, ENSG00000197943, PSG2, MIR1226, PFN4, ENSG00000238132, BLCAP, OR13Z3P, MIEF1, HEIH, RAD50, AP001107.5, ENSG00000164616, RN7SL612P, ECSIT, CTDSPL, ENSG00000255105, LOC100421527, ENSG00000250940, ENSG00000232260, ARNT, RBM33-DT, ACE,
NOG, IGLJ7, RNU6-422P, FOCAD-AS1, MED27, CLDN6, LRRC8D, AC091043.1, VILL, CA9, SKP2, AC121333.1, STAM-DT, ENSG00000272081, TMEM126B, SAMD10, CDC123, IFITM10, AC015912.3, HEXA-AS1, OSBPL7, RNU6-1092P, MAP9, LINC01307, GIMAP1,
FHIP2A, ZEB1, NCAN, ENSG00000213264, AC016396.1, ENSG00000267654, KLHL8, CCDC18, THAP7, ENSG00000269460, PDE5A, HNRNPCP7, SHARPIN, ENSG00000278865, FOXP1, ENSG00000257488, GLCE, NDUFA13, MLF1, RN7SL563P, PIM3, ENSG00000279515, ENSG00000233437, RB1-DT, LOC101929657,
MIR6788, PIP4K2B, LOC124902826, AC026401.1, ENSG00000279431, IRS2, FBXL20, PDCD2L, TRAV1-1, RPS26P48, AC121761.2, S100PBP, GNAI1, CFAP276, PHLDA1, LINC01433, LOC124909376, ABCF1, RBM47-AS1, ENSG00000233108, PANK1-AS1, IL6R, CTTNBP2, PPIC, ENSG00000229299,
UBASH3B, AC004160.2, SNX27, ENSG00000214880, LOC646548, SLC4A11, SEC14L5, LINC02070, ZPR1, CNOT3, RN7SKP160, ENSG00000234279, WDR72, RNA5SP69, AL137078.1, CIMAP2, ENSG00000255883, DHX35, RNU6-221P, DIRAS2, PIK3R1, SLC46A1, ENSG00000275784, STX16, MIR4433B,
SLC25A32, ENSG00000248873, OR8J3, TREX1, SPATA31D5P, RNASEK, ENSG00000224302, ENSG00000279455, TRPT1, CYB5B, ENSG00000267696, AL445193.2, UBAC1, ENSG00000236056, FADS2, ENSG00000259434, EEF1DP2, LINC01215, ENSG00000254037, ENSG00000277576, AL590787.1, ENSG00000228144, GATB, KIFC3, AL583859.1,
LYSMD1, ENSG00000248702, PSMD4, CTDP1, SLC35F4, MBD3L1, DR1, RPS12P12, GTF3C6, RHBDD3, MIR638, TAGAP-AS1, AL645608.8, ENSG00000196390, RAB17, CYP4X1, TRBC1, LMO4, ENSG00000255872, ENSG00000279976, RNU6-391P, CCND3, SACK1C, KCNA2, ENSG00000266984,
SPATA31A6, LINC02096, MIR4507, PDLIM7, TTC7A, TUBA1A, GOLGA2, PIP4K2C, KRT7, GMDS, ENSG00000233133, LINC01989, LINC02506, GVINP1, LOC100422398, ENSG00000239809, ENSG00000275939, WDR25, C22orf46P, BCAR1, AC064802.1, FREM3, ENSG00000249332, AHSG, ENSG00000227910,
RNA5SP277, LINC03140, RNA5SP80, ENSG00000253374, HSPA1L, CACNA1E, IQANK1, ATP6V1H, ENSG00000226668, HEY2-AS1, PHF3, ENSG00000254935, SYCE2, ENSG00000201428, MSH5, AL117348.1, ARNT2-DT, ENSG00000241754, RPSAP1, SRCAP-AS1, ITPR1, LOC105372969, MIR325HG, ZBTB16, MBOAT2,
UACA, CPM, SELENOV, ABHD15, OAT, WDR6, OR6C1, RNU4-22P, EIF4A1P6, CCL2, MRFAP1L1, AC078776.1, CSRP1, MED22, ENSG00000171570, NEDD9, ENSG00000258957, PCSK6-AS1, ENSG00000236255, EFR3A, NCAPH, ATG13, ENSG00000236262, TENT5C-DT, ENSG00000223519,
AC080013.6, RBFA, SNHG16, FAM20C, TNRC18, ZNF813, GCLM, RPL37P19, LNPK, PIK3CD-AS2, ENSG00000249599, ATE1, LINC01425, ZFHX2, SNTA1, TET3, ENSG00000225580, LHX3, AP005205.1, ACOX2, ENSG00000279181, IL11RA, FAN1, ARHGEF26, ASS1P3,
JPT2, EIF4E1B, ENSG00000253493, SMAGP, ENSG00000270405, RMRP, ENSG00000215380, TIMM8B, ENSG00000272057, PRLR, MBLAC2, ENSG00000225055, YIPF4, PTOV1, COMMD2, PTGER3, RNU6-775P, MEAF6, ENSG00000279295, RNF32-AS1, TPM4, ENSG00000227313, NSDHL, ENSG00000233891, ENSG00000279414,
ZNF792, TNFSF12, SLC38A2-AS1, COL1A1, AC006042.1, SMYD3, EOLA1-DT, AC116025.2, RB1, ENSG00000274259, LTN1, KRT4, DDX20P1, ENSG00000256081, TMEM204, ENSG00000280850, MCIDAS, TSKU-AS1, P2RY6, ENSG00000188850, PELI3, ALG5, KRR1, MIR571, PTBP1,
UPP2, ENSG00000237077, SDHB, RPL31P28, DDX43P3, NRBF2, AC016738.1, ENSG00000248854, RNY4, GGA3, RHOG, ENSG00000242307, TEX11, NEU1, Vault, ENSG00000279137, ENSG00000283479, IL13RA1, LOC105371022, KIF19, ENSG00000237590, ENSG00000227799, TRIM64FP, CRISP2, ENSG00000281620,
CAMK2A, YTHDF3, DHX15, NCBP1, RANGRF, CABCOCO1, RPL31P21, MYO5C, AC010776.2, KDSR-DT, BORCS7, ENSG00000265421, ENSG00000227054, ENSG00000213160, ENSG00000232080, ENSG00000250455, STPG1, ENSG00000254182, CNPY1, ENSG00000230338, AC009743.1, PYGO2, FBXO38, ENSG00000278991, YAP1-DT,
ENSG00000260036, TNKS2, SPATS2, AC005304.1, LANCL1, ENSG00000250381, RPS6KB2, Z68871.1, DCLRE1B, ENSG00000254064, EFNB3, AC073333.1, ENSG00000197912, MIR1302-8, MARCHF10-AS1, ENSG00000249572, MAPK10, LOC124902571, RNU7-61P, ANXA4, JDP2, RALGAPB, ENSG00000228265, LSINCT5, LINC03013,
LINC00910, ENSG00000255666, AC011450.1, PKIG, HIF1A-AS3, ENSG00000245970, BAMBI, ENSG00000232610, MKRN1, ENSG00000280399, ENSG00000239899, ENSG00000279382, AC010531.5, PDIK1L, ENSG00000244619, ENSG00000271232, CPA6, CD99, COX5BP8, ENSG00000257221, SNORD115-12, AC068993.2, RNA5SP420, CPEB2-DT, EIF1B,
ENSG00000279432, LINC01285, ZC3HC1, ENSG00000262304, GAS2L1, ENSG00000271727, ENSG00000227543, ALKBH1, COL27A1, LIMK2, ENSG00000253945, MTND4P18, LOC100421513, CXCL5, RHPN2, PRR7, LOC100421330, RPS27, ZNF775, KIF20B, PDCL3P6, LOC105370792, ENSG00000214533, AC003986.2, ANKRD23,
SUPT20H, CZIB, PABIR2, RBFADN, MEOX1, MIR218-2, RN7SKP17, ENSG00000278106, ENSG00000261299, PPCDC, LINC02899, CHPF2, PRKCH-AS1, HEY2, ENSG00000278113, RABGAP1, OR2M1P, SNRK, PIGBOS1, WDR53, CCT6A, ACOXL, TECPR2, ENSG00000273784, PVALEF,
COX19, KIAA1143, POU4F2, RASAL3, AC104564.5, ENSG00000239544, XKR9, CALM3, SNORA5B, CENPX, GASK1B, RPS3, RPL36P10, ENSG00000280295, RNU6-110P, ENSG00000274051, SPATA16, MEX3A, GSTM4, RN7SKP11, ZNF426, ADORA2A, TMEM275, ENSG00000235555, SART1,
CCNE2, C5orf63, RNU6-172P, GALNT8, SOAT1, RLIMP2, MIR6829, AC010163.1, CHAT, TRBV21OR9-2, RN7SL185P, COPZ2, PRMT1, RBBP8P1, AC034187.1, CENPM, EPHA6, PROZ, CCDC183-AS1, AC009229.1, MISO1, TBX1, DSP, ENSG00000283101, ENSG00000261395,
ZNF37A, TEAD3, MLC1, TRDMT1, RNASEH1-DT, PAN2, RPL21P84, ENSG00000235181, ZNF627, NPAP1P4, LOC101927692, C22orf23, DCC, ENSG00000235290, AK6P1, HYKK, ENSG00000275801, ZNF527, PPIL3, ENSG00000282943, ENSG00000198618, ENSG00000204053, OPTN, CFAP68, SLC38A6,
ENSG00000279734, NT5C2, ENSG00000226987, RPL34P13, RNU4-63P, CIC, AC079600.3, TEX54, BTRC, KRTAP5-10, NXPE4, ZNF426-DT, TTLL2, RN7SL265P, LINC00278, PRR22, PEX11B, TRBV11-3, RPL35P9, MIR4458HG, SNORA70D, ENSG00000258996, ENSG00000164053, RPS24P5, CES4A,
LOC124902477, PALM3, PKP2, BTNL9, PIN1, KRT72, GRTP1-AS1, ENSG00000269110, RPS10P1, THAP7-AS1, AP000919.4, CISTR, EIF4A2, ENSG00000265818, NDUFB8P2, MTR, TMEM68, PPP4R2P5, AHSA2P, RGS13, Telomerase-vert, FSD1, CTSF, CACNA1D, VRTN,
ERGIC3, ZSWIM2, WASHC2FP, MIR4456, ENSG00000280305, RPS19BP1, CDK18, LRRTM3, LOC105370654, AC022915.3, ZNF248, MIR378E, LOC105374328, AC007314.1, RNU6-1107P, ENSG00000272269, KCNAB3, ENSG00000230313, ENSG00000271977, SLC20A2, AL590302.2, LYST, ZNF791, ISOC1, SYF2,
CLK3, ENSG00000277013, H3-3A, LINC02388, MIR495, U3, ENSG00000279283, HRAS, ACAP3, SLC30A5, RNA5SP421, ATOX1, ENSG00000213144, ENSG00000205215, AL445584.2, CLPTM1, TSHZ1, TUBAP4, LINC02863, ATP10D, LDLRAD4, DET1, ZNF703, UBTF, GIN1,
AC024361.1, SLFN12L, PSME2P5, AL513478.2, ENSG00000260093, ENSG00000213133, LNPEP, DHDH, GSTO1, SPATA17, ENSG00000251296, HSD17B8, SLC6A13, BUD23, AC079209.2, RABGAP1L-DT, RNU6-600P, SIKE1, AL133346.1, MIR30C1, Vault-3, EPC1, VWA5B1, TARBP2, MUC17,
MEP1B, PACSIN1, GRPEL2, AC131235.3, IL6RP1, OR5A1, RPGRIP1, DPY19L2P4, KIF1B, CTBP2, AC131902.1, TGFBI, SERTAD3-AS1, AC010451.2, ENSG00000244556, RAD51D, GLYR1, TTC39A-AS1, LOC101929470, MRS2, SLC5A4, AC092916.1, CSNK1A1, PILRB, SVIL-AS1,
IL12A-AS1, GPD1L, ENSG00000234350, FSCN1, H3P19, PCNX4-DT, TRAIP, REEP5, CRIM1-DT, AC099684.3, CLEC4G, RELL2, LOC100420800, LCT, PRKAG1, LINC00334, TUFMP1, SRP72, FAM111A, RN7SKP39, LOC102723701, SOBP, WNT7B, ZFYVE9, SEPTIN2,
SPDYC, LRRC1-DT, ZCRB1, ENSG00000262518, ZNF667-AS1, RPEL1, SAMD11P1, MIR4297, ENSG00000217159, GLA, NDST1, MIEN1, E2F5, ENSG00000219368, HACD4, VCAN, FRAT2, AC027801.1, ENSG00000234927, RGSL1, BEND7, LOC107984761, MINDY2-DT, KCNJ11, ENSG00000253413,
KCNE4, PPP1R1AP1, SORBS2-AS1, TRBV4-1, PXT1, PCSK7, ENSG00000259827, LOC93463, AP001781.1, RNY4P6, IRF9, LINC01503, ENSG00000224713, NUDT19P5, ENSG00000274693, FAM229A, METTL21EP, GLUD1, PSMC3, RNU1-15P, ANKRD36, ENSG00000280212, ENSG00000272917, ENSG00000225742, ENSG00000279087,
E2F3, GATD1, ROSSALIND, METTL16, ENSG00000275130, PRKCG, CTXN1, ENSG00000267396, AL355773.1, LRATD1, ENSG00000234961, ENSG00000154874, SDHAP2, ENSG00000225770, GRAMD1C, TXNDC5, ENSG00000260687, PYM1, TGFA, SETD9, KCNK4-CATSPERZ, DOCK11P1, PHOX2B, TRADD, SLFN12,
PAK4, MXI1, BRK1, DPH3, PAXBP1, DCAF7, SCARNA9, NPHS1, LINC01387, HPSE2, ENSG00000105694, ENSG00000255442, RPIA, ZCCHC9, ENSG00000279822, ENSG00000278681, CALR3, AC128709.1, ENSG00000242034, UBE2V1P4, LINC03009, SOD1P3, EBF1, U47924.1, LINC01501,
ARRB2, RNU6-826P, UBE2F-SCLY, SOWAHA, NACAP2, AC008875.1, PELATON, FEM1C, FSAF1, H2AC21, LOC124900247, ZNF706, AL356017.1, LOC100288097, ENSG00000237398, FALEC, RNU6-597P, ENSG00000215067, ENSG00000237746, ENSG00000231931, KCNJ15, SLC29A1, TAF7L, PCDHA11, STARD13-AS,
LYPD3, AL354893.2, DOCK9, ENSG00000280362, H2AC12, LINC02727, AC034223.1, CCL19, CCDC28A, AGBL5-AS1, ZNF304, MIR7845, PNMA1, CRIP3, OOEP-AS1, LINC01531, GPATCH1, MTHFD2, TNFRSF9, MZT1, TUBE1, ENSG00000265451, SRD5A1, AC026461.3, MMD,
TGFBR2, ENSG00000145835, ENSG00000233747, ENSG00000254702, AC027601.4, SQLE-DT, NDUFB2, ENSG00000272297, RPS18, AL135818.1, RNU7-57P, ENSG00000271181, ENSG00000229182, ARHGAP25, ENSG00000261420, ENSG00000266955, AL162384.1, UBR2, NCKAP5, ENSG00000224078, RSPRY1, POT1, AP001267.1, ENSG00000258611, NPC1L1,
RNF14, ENSG00000280376, MRPL40, AP001189.5, USP50, ENSG00000224795, RNU6-968P, FAM20A, ENSG00000260275, ENSG00000234703, LINC02439, RING1, HOXA1, TMEM147-AS1, CIMAP1C, POU6F2-AS1, TFAP2C, GUF1, ST6GALNAC4, VPS51P14, B3GNTL1P2, RAP1B, ANO1, SPRR1B, MIR4659B,
ENSG00000236156, ENSG00000239944, CPT1A, HMGN1P10, SPSB1, AC060765.1, RWDD3, ENSG00000280331, ITGA8, ENSG00000213069, AC010907.2, ENSG00000270982, NLRP1, RNA5SP105, IGHVII-22-1, SETP11, ENSG00000186047, TMED5, ENSG00000125385, ENSG00000239112, LOXL4, DUSP12, CICP21, AKT3, RPL35AP30,
AL356130.2, PCNPP2, ENSG00000231881, RNA5SP433, HLA-L, PATJ, AC079031.2, ANAPC16, ENSG00000227775, BAG2, BUB1, RBBP9, ENSG00000237402, ENSG00000213376, ENSG00000259433, UBXN2A, ENSG00000253633, ENSG00000255139, NLRP14, FAXDC2, AL133406.3, UCKL1, ENSG00000280002, CAND1, MEIOB,
LINC01260, TMUB2, PRPF4, IQSEC3-AS3, NAXD, C1orf21-DT, SLC44A2, MSANTD3, RNA5SP70, AL390195.1, EBF3, B3GNT6, AC004584.1, ENSG00000283253, IFNAR2-IL10RB, IFT52, KNG1, ENSG00000231793, AC092376.1, ENSG00000244653, PCED1B-AS1, ZBED11, NODAL, CLIC5, PM20D2,
CDH4-AS2, MSS51, PRKAR2A, GAL3ST3, SCAND3, TTC9-DT, ENSG00000234142, TSPAN12, INAFM1, MIR4475, ASNS, INTS15, MPI, LINC01513, FOXJ1, TBC1D5, CCT7, AL139099.4, ARHGDIG, TMEM33, STARD7, PKD1P6-NPIPP1, MIR25, ENSG00000269403, CDH15,
ENSG00000256779, RICTOR, PCAT18, GAS2, AL117350.1, CROCCP2, MIR668, KIAA1586, RPS17P1, RPL19P14, PHLPP1, ENSG00000137843, RNU6-936P, ACCS, TRIM13, AC002368.1, ENSG00000234477, LINC03036, RNU2-2, ENSG00000252139, MCTP1, ENPP4, MUC12, H2BC10, MATCAP2,
ENSG00000253798, OPHN1, ENSG00000254855, ACYP2, AC007336.2, SMIM10, NDUFAF6, SNAPC3, IRAG1-AS1, FEZF1-AS1, TRPM2, ATG4D, ISL2, ENSG00000283316, RNU4ATAC, LMOD2, SHPK, AK6, RPL7L1, CROCCP3, CGB2, NSMCE1-DT, ENSG00000278861, ENSG00000259532, ARL4A,
GUCY2C, ENSG00000223635, ENSG00000236850, AC091946.1, NGEF, TMEM70, CAMK2B, ENSG00000278822, SYNE2, MIR3128, ZIC4, AC005544.2, PPP4R2, ZNF559, HLA-Z, CCL24, NCLN, LOC100421093, GNB1L, CYP2E1, EML1, ENSG00000237653, LINC01586, TTC36-AS1, ENSG00000255369,
ANKRD27, PPT2-EGFL8, ENSG00000228928, AP005436.3, RAC1P7, RN7SKP204, INSC, ZBTB35, RN7SKP92, SCRT1, ZNF583, PKIA, CLASRP, ENSG00000105793, ENSG00000275871, SEPTIN7P13, UGGT2, TNS2-AS1, LZTFL1, ENSG00000217801, HAUS1, PRORSD1P, AC005696.2, CYP4V2, DACT3-AS1,
ENSG00000224318, ENSG00000248591, IGSF9, AC129915.3, PSG3, CXADRP3, IPO9, LOC124900284, SERTAD3, CDONP1, YEATS2, MIR493, RN7SL2, RPS15P1, KLF2, SLC60A2, RNU1-1, SCARNA21, TGOLN2, ZMYM4, SUMO1, SMURF2, UBQLN1-AS1, HELB, ENSG00000279846,
ENSG00000233626, GGTA2P, CIBAR1, ENSG00000265428, PPP1R8, GPR68, ST6GALNAC6, LOC124906002, RBPMS-AS1, AC022167.1, MLST8, MIR550A2, UQCRQ, ENSG00000224666, ZNF367, CADPS2, LOC124902723, KCNT1, C6orf136, BICD1P1, FBXO33, TGIF1, AL772202.1, SUGT1-DT, LINC01347,
MIR485, AP003774.1, ENSG00000267490, CCKBR, CHD2, OVCA2, TECR, RPS2P20, LSM11, DLX4, SRSF11, AL512274.1, KBTBD2, SP100, TPR, PTP4A2, ENSG00000242337, ZNF516, AL139246.1, KCNK2, ENSG00000223621, RMDN2, RNU6-88P, ST7-OT4, SAMD8,
ENSG00000218809, ENSG00000256420, LYRM9, ENSG00000258565, FABP1, ENSG00000227713, H2AC9P, CYB561D1, LCLAT1, ENSG00000234680, RFPL3, DNASE1, ENSG00000233197, OCIAD1-AS1, TMX2, AC012442.2, AC073050.1, SPTLC2, CYP3A43, ITPR1-DT, RNU6-979P, CRISPLD1, GPATCH8, ZCCHC2, ENSG00000255327,
CDK1, MRPS18C, ENSG00000255497, ENSG00000251273, ANKRD33B, ENSG00000278650, TEDC1, FAM99B, RAB11A, ZNF252P-AS1, C1QTNF7-AS1, LOC100422267, AP002505.1, AGAP12P, ENSG00000269761, ENSG00000250316, ESCO2, ENSG00000274832, ELN-AS1, OPRK1, ALDH5A1, GBP1, MAPKAPK3, WWOX-AS1, AC006065.4,
NYAP1, LOC101927141, SLC46A2, ADCY1, ENSG00000249266, MMP28, ENSG00000278944, TNFSF10, RNU6-1147P, RPL10A, AL356859.1, AC139887.1, CLCA3P, NRBP2, IGHV3-53, QDPR, ENSG00000222744, FYCO1, MIR548AP, IGHV7-56, ZNF195, MIR4663, UBE2Q2P13, GABBR1, ESPN,
MIR4665, BNIP3P45, ECM1, SNORA77, HIKESHI, CDS1, EGFLAM-AS5, ENSG00000226666, UBE2D3, AGFG1, DHRS4L2, AC006504.7, KLHL29, PLEKHA2, ENSG00000232793, STK4-DT, SLC25A42, AOC1, FEM1B, HTR2C, RFNG, PITPNB, ENSG00000272894, ENSG00000281010, PCGF6,
RPSAP51, ENSG00000270712, ENSG00000279742, SLC6A1-AS1, MYHAS, AC016737.1, ENSG00000261178, SKIC8, ENSG00000274214, ENSG00000256627, ENSG00000232783, ANKRD66, LOC100132172, ENSG00000225808, TEX38, PRDM7, MRPL38, SERPINB1, ZNF584, ENSG00000183239, ENSG00000257800, INPP5B, SPRYD3, GPR141, ENSG00000225415,
SNORA77B, GLRX, ENSG00000249967, STXBP4, ENSG00000227953, NR0B1, AC020558.1, S100A7P1, MIR1282, ENSG00000229023, RPL37P12, AURKB, CYP1A1, CHEK2P2, RBM28, CABYR, ENSG00000236514, UCN, NIFKP8, PIGX, MAP2, ENSG00000217825, ENSG00000252870, ENSG00000227857, RNU6-252P,
PIGA, POU2AF1, ADCY9, HMGN2P22, HPSE, NAP1L1, ASH2L, ENSG00000217447, ENSG00000232903, MIR4520-2, CD48, SLCO3A1, ELMOD2, SNORD26, RPL32P13, LINC02017, ENSG00000279631, UBALD1, RN7SKP130, C2orf15, ENSG00000218029, VDAC1, IFT54, ENSG00000269054, ENSG00000264668,
AL445248.1, SLC25A46, ENSG00000267154, LRFN4, ENSG00000255145, ENSG00000179342, ENSG00000219186, AC005520.3, LOC105370670, LRGUK, MTATP6P26, ENSG00000188646, RPS8P1, AC135048.3, ENSG00000283016, ENSG00000227711, TUBB8P3, HMGA1, MXRA8, CTSG, SMCO1, ENSG00000264907, ENSG00000236136, ENSG00000196301, ZMIZ2,
KRT18P56, RN7SKP94, TMEM123-DT, ENSG00000231424, FAM13C, HOXB2, USF2, FRS3, ENSG00000265408, AL355297.3, ENSG00000242737, RANGAP1, AC003092.1, POTEG, DENND4A, FICD, NUP50, ZAR1L, ENSG00000227203, TFAP4, MTHFR, ENSG00000283408, ENSG00000255234, GYG2P2, PRPF18,
GAPDH, ENSG00000232354, BABAM2, ARFGAP2, ELF4, AC005746.2, ENSG00000254487, ANKRD20A3P, ENSG00000267640, TRGV7, SLC25A3P1, LRCH4, CSNK2B, MIR4710, AKAP3, MIR378J, MIMS2, ENSG00000260729, DIAPH1, RNU6-1009P, SNORA73A, AC022113.1, ENSG00000273088, ENSG00000229357, LUNAR1,
LOC105376060, PRPF39-DT, JAKMIP1-DT, BAALC, EIF5, MBP, ENSG00000231441, CERS4, ENSG00000249183, ENSG00000201308, OCSTAMP, ENSG00000258743, BCL2L14, RNU6-575P, SLC26A7, EWSAT1, ENSG00000248532, PSTK, LGALS12, RNF111, MMP20, ENSG00000273004, LINC02271, CLPSL1, CD300LD,
SLC25A6P6, SLC4A5, CCR7, THBS4, DNAH11, DNPH1, CCDC40, RDH5, ENSG00000231031, ENSG00000186076, RGS5, KRTAP10-5, AL136295.7, CHD3, LZTS3, ENSG00000236182, AC064853.1, MTSS1, PRDM6-AS1, ADAM10, PLCE1-AS2, ADCY7, AP006333.2, RN7SL172P, ENSG00000251461,
ANK3, AC147067.1, RAB11FIP2, HSPD1, ENSG00000235829, LAMA4, AC021134.1, TXNDC9, MIR126, SERPING1, AP000936.1, HMG20B, DCN, TMED7-TICAM2, CRACD, TRIM36, WDSUB1, B4GALT1-AS1, JAKMIP1, LINC00552, USP38, RASSF9, RNU6-1332P, PGAM1P13, RAB8B,
ENSG00000279996, ENSG00000280444, TAF1D, PPARGC1A, LINC00856, SCGB1D4, TKT, AFG3L1P, RAB3A, ABRAXAS2, AC107021.1, TRIM17, RPL29P35, TBILA, ELOF1, UGDH, DPP9, USP53, BHLHE22-AS1, BBOF1, C1orf141, ZNF107, RPL23AP92, AC092807.3, SMIM35,
NUTM2F, AC092720.1, EXOSC4, MIR4515, ENSG00000232882, ATP6V0D1, C3orf38, FAR2P1, MANBA, TFIP11, OR2U1P, HSCB, ZNHIT2, GOLGA7B, ENSG00000267733, ENSG00000238123, ENSG00000279334, KCNQ4, ENSG00000234102, FANK1, ENSG00000251583, ENSG00000239207, ENSG00000279599, NSL1, LOHAN2,
ENSG00000259786, ENSG00000279708, TRAPPC8, BET1, KRT18, ENSG00000236857, KBTBD6, PDK2, RPL13A, AL592424.1, RGS22, ENSG00000213117, NRXN3, WEE1, MIR6759, LOC101928708, MAEA, SPCS2, AP003555.1, ENSG00000270670, ATL3, AC114956.1, ZNF502, C3, AL138895.1,
ENSG00000267463, EIF2D, ENSG00000224987, ENSG00000234337, RAD51AP2, ARHGAP26, MIR4696, ENSG00000235967, ROBO4, AC074237.1, MB, AL049648.1, SLC66A2P1, UBE2V2, FABP5P13, MGME1, RPS27AP12, FNIP2, RNU6-433P, OPA1, CAPN8, MTND3P8, LEF1, NDFIP1, UTS2B,
MIR6885, PAWRP1, ENSG00000250243, ENSG00000253481, NR4A1AS, LINC01144, CLK2, AP001972.4, AC027031.1, ZFP82, MRAS, ENSG00000259228, MIR3126, CENPO, ENSG00000213772, PDE4DIP, KRABD4, LINC00665, SRR, ENSG00000232118, ENSG00000226981, ENSG00000215483, SIPA1L1, ENSG00000257135, ENSG00000251682,
OGDH, ENSG00000200243, RAB11FIP4, ZNF709, KMT2E, AC005740.4, HCG27, ENSG00000251105, DSG3, PARL, IGHV2-26, RPS15AP37, ZNF84, TANK, RPL8, RHOB, RNA5SP95, ENSG00000249844, ERF, ENSG00000255377, AC092574.2, ENSG00000170089, ANO10, LINC02900, AC005332.6,
KRT12, MCPH1, CASP8AP2, IGHVIII-2-1, MOB1B, ENSG00000279086, ENSG00000231084, ATG16L2, ZSCAN25, NEK10, CYP26C1, SEC24B-AS1, DDOST, AP001160.4, ENSG00000225984, ENSG00000226028, CCDC192, P3H2-AS1, TMEM37, AC027541.1, KRT18P36, RAB2A, RGS16, PARP9, AXDND1,
ENSG00000263917, HSDL2, CD81, AL158071.4, ZNF354C, ENSG00000229751, LINC01332, AC078909.2, BOD1L1, TOP2B, NUDT10, NFKBID, ENSG00000224467, C12orf60, ENSG00000226041, CPNE2, S100A1, COQ8B, LOC124900271, AC112219.2, ABI2, ERLEC1, LCEP1, CCDC121, ENSG00000280189,
MOGAT1, NOPCHAP1, VTRNA1-3, TPRG1, IPCEF1, KLRC1, BOLA2P3, CD82, SHANK2, RPL27P10, AL442128.2, MTLN, ADM2, OGA, ENSG00000267332, MAFG-AS1, ENSG00000227709, GPN2, TRIM27, MIR4740, KCNG1, SMG1P1, FNBP1, PANX3, ATP6V0E2-AS1,
TRCG1P, ACNATP, AL360181.1, HSD17B1, ACSM3, ENSG00000279273, OR7E162P, ENSG00000242390, GSDMD, ENSG00000249965, AC073263.1, MANBAL, RN7SL496P, CIBAR2, ENSG00000283422, IGHV1-2, SLC25A16, NEXMIF, ENSG00000280064, RPS2P46, DMAC2, EZH1, FAM3C, CAPS, AC106028.3,
ENSG00000280408, KIF5A, PLEKHO1, AC024581.1, RNU6-836P, FLJ16779, GPAT4, ENSG00000224411, VIPAS39, SOX10, ZDHHC12, MIR380, RNA5SP257, NDUFAF7, ENSG00000258655, PUS7, MIR5093, PREP-AS1, CBX4, SEPTIN7, ENSG00000229338, USP16, ZWILCH, RBCK1, AP001434.1,
SLC12A5-AS1, PSMC5, ENSG00000261620, CELF5, C2orf72, AC008700.1, RNU6ATAC9P, AL159972.1, TMEM52B, BLZF1, LINC01511, MYL12-AS1, DDB2, AC022182.2, AL450992.1, PIP4K2A, ENSG00000275348, PIGC, HNRNPUL1, RPS6P3, SRSF5, DZIP1L, AC137579.1, METTL21A, ENSG00000237053,
MTND2P40, PIGS, ZNF675, DENND1C, WARS1, UGP2, VAX2, ENSG00000223595, ENSG00000214125, XKR8, TRNAU1AP, ENSG00000260213, DALRD3, IPO9-AS1, ZC3H12C, ENSG00000283108, PPP4R3B, FAM174A-DT, LOC124905012, USE1, LOC124904917, RPSAP64, IGHA1, NHERF2, ENSG00000260742,
TMEM260, AC024475.1, CYB561A3, ADIRF, GNAI2, GLYATL1, BRINP2, MT1JP, RNU6-1162P, ENSG00000234008, AC245100.6, ENSG00000246982, AL158151.3, CYCS, AC098614.1, LOC102546299, AC012511.1, ENSG00000232406, ENSG00000274760, ENSG00000205596, RNU12, RNA5SP385, ENSG00000274491, HPS5, ENSG00000261717,
ENSG00000270177, AL356108.1, RN7SL44P, TEX36-AS1, PSMD10P3, ENSG00000178654, TMED7, MYL12B, ELAVL2, AC009948.2, AC104316.2, TTC21A, ENSG00000216676, KRTAP12-5P, B3GNT4, GATA2, SLC25A18, VPS37C, LINC01886, GPR150, ENSG00000259397, ETNK1-DT, ENSG00000258981, AIG1P1, NEPRO-AS1,
KARS1, AC007780.1, KCNIP1, RPL7A, IGSF11, RN7SKP297, ENSG00000260395, HLA-V, AC093799.1, USP34-DT, HBEGF, ENSG00000231378, TMEM135, HMGN1P15, KRT18P45, BCL2, OR1X5P, RCOR1, LINC02126, RNA5SP29, ENSG00000237920, RTTN, ZNF787, ENSG00000250508, CIPC,
LOC100129573, TCAIM, MT-ND2, BUB1B, LRP10, EMC1-AS1, MOG, JPH2, ATP11A, AVPR2, TTLL13, ENSG00000216775, RPL5, ZNF582, ETF1, PLPP4, CABP1, GPX3, RN7SL464P, APC2, AC010761.3, AC125603.1, LINC02908, AP001029.1, ARMC9,
RHBDD1, MIR548H5, PRKD3-DT, EPM2A-DT, FLYWCH2, OTUB1, LIPH, LINC03011, MT-CO3, ENSG00000263748, FASTKD3, LPGAT1-AS1, ENSG00000254114, AC023509.3, ENSG00000225345, ENSG00000267472, PTGES3L-AARSD1, AC124276.1, CATSPERB, HIVEP2, ZFYVE16, ENSG00000230910, MACROH2A1, PTPRJ, LINC02823,
KANSL1L, LOC100422225, ENSG00000230258, AC104758.2, DDX6, PRELID3A, AC087501.3, LOC105370769, RNGTT, AVPR1B, AC026780.1, ENSG00000270354, LOC100421386, CFAP57, RPL15, GPR6, MCM6, METRN, PTCH2, ANGPTL8, NACAP10, RBM18, AKT2, PITX2, ENSG00000244604,
ENSG00000267102, IGLV10-54, GUCA1B, CRELD1, SATL1, RBM46, AC004522.3, ENSG00000273269, ENSG00000258886, TMT1B, SDHAP1, CYP11B2, ENSG00000233264, ATXN2-AS, UCK2, TRAJ59, C15orf61, RNU1-5P, HOXC6, PPDPFL, MACO1, RALA, GABPA, MGP, RPS27A,
OTUD7A, GEMIN2, ZNF701, ENSG00000233155, ENSG00000279473, ELF5, ENSG00000249079, P2RY8, ZKSCAN7P1, AC090844.2, ENSG00000271362, CHD9NB, HGFAC, AC013436.1, CDON, SYCE1L, ENSG00000226604, C6orf141, TNFRSF6B, ENSG00000278482, NUDT17, ITM2C, NCOA5, METTL3, COA8,
ENSG00000183055, EXTL3, BEX4, NRDC, MIR7111, ZNF43, TMEM54, ENSG00000255122, AC084864.1, FIGNL2-DT, ENSG00000259867, RN7SL567P, SCFD2, RAD9B, LRMDA, ENSG00000272980, FXYD6, ENSG00000230521, TSSC2, RNU7-126P, ANKS6, RPL27A, TTC13, C12orf76, ENSG00000233455,
CREM, GRK3-AS1, ANKRD42, LOC101929457, LOC124904710, ITGA9-AS1, ENSG00000260769, RCAN1, MIR6750, PRR4, LINC02824, ENSG00000224839, TNS4, COSMOC, ENSG00000236200, SOWAHC, ADAMTSL3, ZNF335, SNORA31, ENSG00000260669, LOC124902439, STEAP1, ENSG00000256263, MIRLET7I, ENSG00000260657,
DPYSL2, MIR4654, ENSG00000197744, LINC02749, CHD1L, CEACAM20, EHD1, MIR3199-2, PRSS23, TTC14, CCL21, GXYLT1P7, AC037459.3, ENSG00000213701, TEX15, ENSG00000253125, RPL9P25, SLC39A12-AS1, ANKS1B, VGF, AC091153.4, ENSG00000267036, PRDM11, RPAP1, ENSG00000229367,
AC011498.1, RNU6-883P, ENSG00000243404, RN7SKP127, VAV3, ENSG00000227087, KCTD7, SORT1, ATAD3A, ENSG00000276496, AC112907.1, RNF216P1, HM13, AC104472.1, TSPYL6, KHSRPP1, ENSG00000230911, HAPSTR2, RNU7-27P, ENSG00000251356, LHX5, MAPDA, CD244, DGKI, UGT1A4,
TMEM131, ENSG00000257512, ENSG00000255010, ENSG00000277672, ZNF704, EPB41L2, PPP2R5B, MDM2, MTND5P17, NUP133, RBMX2P1, ENSG00000283270, PURB, LIFR-AS1, ANXA9, LOC115308161, CYP1B1, ENSG00000268295, ADAR, RPL37P5, AL136172.1, AL022318.1, LOC100129367, TARS3, LMO7-AS1,
PIGUP1, HBB, PARD6B, RNA5SP239, MIR6076, ENSG00000236540, LINC02739, MIR34C, LCE2A, SLC22A10, NDUFB6, RPAP3, RN7SL503P, RNU6-1195P, H3C5P, AC008906.2, LOC124901165, LINC01690, ENSG00000222604, AL049780.2, ENSG00000226677, IKZF3, ENSG00000260249, ENSG00000277583, AC010551.2,
ENSG00000254387, DENND6B, PLXNA2, REDIC1, NCBP2AS2, GUSBP11, ENSG00000271187, ENSG00000261202, ENSG00000246100, ARHGEF33, ENSG00000250622, ENSG00000265690, ENSG00000266149, DPY19L3-DT, ANKRD17-DT, LOC124904642, RN7SL480P, AC010181.2, MLXIP, ZNF571, BMP4, ENSG00000272639, MIR924HG, RABAC1, ENSG00000257319,
AC010145.1, ENSG00000262097, THBS1, DDX18P3, CLCN7, ATRAID, HNRNPL, LINC00244, TNNC2, CDK2AP1, DGAT2, AL139099.1, ENSG00000234091, DONSON, RBM27, AP000547.3, ENSG00000266288, ENSG00000279989, ENSG00000248867, ZNF736, FMO1, ARL14EP, IQGAP1, OR10J4, IFT56
